Organism: Homo sapiens
Source: DisGeNET, all sources
Class: Acquired Abnormality

Score below 0.1, mostly text-mined (66):
AGRP ARTN TERT TERF2 TP53 TBPL1 ATM CD34 CRP DKC1 WRN AHSG APOE KLK3 ATP5PF ATRX OPN1SW BRCA2 PTTG1IP CALR CDKN2A TPP1 CSF3 VCAN CTLA4
RCAN1 DSPP EPO EZH2 FANCD2 GNAQ GSTM1 IL1B IL5 NGF OAT ABCB1 PSEN1 RAD51 SAA1 SAA2 SMARCA4 SPINK1 SRY STAR STIM1 TERC TNF TTN PER2
WASF1 ADIPOQ SETD1A WASF2 CHEK2 SIRT1 EXD2 ZNF395 STIM2 RELT CDAN1 CMC1 MIR380 ERICD LOC110806263 MNS16A

Disease: Tooth Attrition
UMLS: C0004277
